microRNA set: glutamate-ammonia ligase activity (GO:0004356)
Species: Homo sapiens
Database: miEAA, GO Annotations indirect mature

microRNAs (211):
hsa-let-7a-5p, hsa-let-7e-5p, hsa-let-7f-5p, hsa-miR-106a-5p, hsa-miR-106b-5p, hsa-miR-1184, hsa-miR-1200, hsa-miR-122-5p, hsa-miR-125a-3p, hsa-miR-1273h-5p, hsa-miR-1278, hsa-miR-1279, hsa-miR-129-5p, hsa-miR-1298-3p, hsa-miR-1301-3p, hsa-miR-136-5p, hsa-miR-143-3p, hsa-miR-149-3p, hsa-miR-149-5p, hsa-miR-150-5p, hsa-miR-17-5p, hsa-miR-181b-2-3p, hsa-miR-181b-3p, hsa-miR-1827, hsa-miR-183-5p,
hsa-miR-185-5p, hsa-miR-186-3p, hsa-miR-186-5p, hsa-miR-1910-3p, hsa-miR-1911-5p, hsa-miR-1915-3p, hsa-miR-196a-5p, hsa-miR-1976, hsa-miR-204-3p, hsa-miR-20a-5p, hsa-miR-20b-5p, hsa-miR-2114-3p, hsa-miR-212-5p, hsa-miR-221-5p, hsa-miR-2276-5p, hsa-miR-24-3p, hsa-miR-2467-3p, hsa-miR-296-3p, hsa-miR-298, hsa-miR-29a-3p, hsa-miR-302a-3p, hsa-miR-302b-3p, hsa-miR-302c-3p, hsa-miR-302d-3p, hsa-miR-302e,
hsa-miR-30b-3p, hsa-miR-30c-1-3p, hsa-miR-30c-2-3p, hsa-miR-3176, hsa-miR-3185, hsa-miR-3190-5p, hsa-miR-3192-5p, hsa-miR-3198, hsa-miR-320a-3p, hsa-miR-320b, hsa-miR-3612, hsa-miR-3689a-3p, hsa-miR-3689b-3p, hsa-miR-3689c, hsa-miR-371a-5p, hsa-miR-372-3p, hsa-miR-373-3p, hsa-miR-377-5p, hsa-miR-378a-3p, hsa-miR-378b, hsa-miR-378c, hsa-miR-378d, hsa-miR-378e, hsa-miR-378f, hsa-miR-378h,
hsa-miR-378i, hsa-miR-383-5p, hsa-miR-3922-3p, hsa-miR-3926, hsa-miR-3929, hsa-miR-422a, hsa-miR-423-5p, hsa-miR-4257, hsa-miR-4271, hsa-miR-4309, hsa-miR-4312, hsa-miR-4314, hsa-miR-4318, hsa-miR-4324, hsa-miR-4418, hsa-miR-4420, hsa-miR-4433a-3p, hsa-miR-4446-5p, hsa-miR-4478, hsa-miR-4481, hsa-miR-4511, hsa-miR-4534, hsa-miR-455-3p, hsa-miR-4646-5p, hsa-miR-4649-3p,
hsa-miR-4653-3p, hsa-miR-4654, hsa-miR-4659a-3p, hsa-miR-4659b-3p, hsa-miR-4660, hsa-miR-4683, hsa-miR-4693-5p, hsa-miR-4708-5p, hsa-miR-4716-3p, hsa-miR-4722-3p, hsa-miR-4722-5p, hsa-miR-4725-3p, hsa-miR-4728-5p, hsa-miR-4745-5p, hsa-miR-4755-5p, hsa-miR-4757-5p, hsa-miR-4768-3p, hsa-miR-4768-5p, hsa-miR-4769-5p, hsa-miR-4770, hsa-miR-4772-5p, hsa-miR-4793-5p, hsa-miR-484, hsa-miR-485-5p, hsa-miR-486-3p,
hsa-miR-495-5p, hsa-miR-5006-3p, hsa-miR-504-3p, hsa-miR-5047, hsa-miR-509-3-5p, hsa-miR-509-5p, hsa-miR-512-3p, hsa-miR-515-5p, hsa-miR-5187-5p, hsa-miR-5193, hsa-miR-519d-3p, hsa-miR-519d-5p, hsa-miR-519e-5p, hsa-miR-520a-3p, hsa-miR-520b-3p, hsa-miR-520c-3p, hsa-miR-520d-3p, hsa-miR-520e-3p, hsa-miR-520g-3p, hsa-miR-520h, hsa-miR-526b-3p, hsa-miR-544b, hsa-miR-548s, hsa-miR-549a-3p, hsa-miR-5695,
hsa-miR-571, hsa-miR-6086, hsa-miR-6088, hsa-miR-615-3p, hsa-miR-625-5p, hsa-miR-642a-5p, hsa-miR-6499-3p, hsa-miR-650, hsa-miR-6511a-5p, hsa-miR-6514-5p, hsa-miR-6516-5p, hsa-miR-653-3p, hsa-miR-660-3p, hsa-miR-665, hsa-miR-6727-3p, hsa-miR-6728-5p, hsa-miR-6731-5p, hsa-miR-6744-3p, hsa-miR-6747-3p, hsa-miR-6764-5p, hsa-miR-6771-3p, hsa-miR-6778-3p, hsa-miR-6779-5p, hsa-miR-6780a-5p, hsa-miR-6780b-5p,
hsa-miR-6785-5p, hsa-miR-6788-5p, hsa-miR-6794-5p, hsa-miR-6798-5p, hsa-miR-6799-5p, hsa-miR-6805-5p, hsa-miR-6807-5p, hsa-miR-6808-5p, hsa-miR-6809-3p, hsa-miR-6833-3p, hsa-miR-6845-3p, hsa-miR-6849-3p, hsa-miR-6873-3p, hsa-miR-6875-3p, hsa-miR-6878-3p, hsa-miR-6878-5p, hsa-miR-6883-5p, hsa-miR-6884-5p, hsa-miR-6890-3p, hsa-miR-6892-3p, hsa-miR-6893-5p, hsa-miR-7106-5p, hsa-miR-7160-5p, hsa-miR-744-3p, hsa-miR-7856-5p,
hsa-miR-8055, hsa-miR-8073, hsa-miR-8082, hsa-miR-8085, hsa-miR-877-3p, hsa-miR-877-5p, hsa-miR-888-5p, hsa-miR-892a, hsa-miR-93-5p, hsa-miR-937-3p, hsa-miR-940
